Organism: Saccharomyces cerevisiae S288C
Source: Gene Ontology annotations
Aspect: molecular function
Evidence codes: IBA biological aspect of ancestor; IEA electronic annotation

Genes annotated directly (2):
- DYN1: enables, IEA; IBA
- DYN2: enables, IBA

GO term: dynein intermediate chain binding
Binding to an intermediate chain of the dynein complex.
Identifier: GO:0045505
Parent terms: is a protein binding
